# Ion Channels and Their Functional Role in Vascular Endothelium

Organism: Rattus norvegicus
Source: SMPDB, Enrichment Map gene sets
Note: members projected from human orthologs

Genes (13):
Trpc7, Adcy10, Nos3, Prkg2, Gucy1a2, Gucy1a1, Gucy1b1, Kcnq3, Trpc3, Trpv4, Kcnq4, Kcnq2, Trpc4

Identifier: SMP0063778
